Organism: Homo sapiens
Source: Harmonizome dataset Pathway Commons Protein-Protein Interactions
Set type: interacting protein
Association: protein-protein associations from low-throughput or high-throughput protein-protein interaction data
Measurement: association by data aggregation

Genes (38):
LDHAL6B PLPBP OSGEP UBC TFE3 GDA CHORDC1 DPP3 MAPKAPK3 C11orf58 MAPK6 DDX39A HSPD1 TPRKB GON7 LACTB2 MAPK8IP2 SORD KYNU BCCIP RPS6KA3 FTSJ1 NUDCD2 ELAVL1 PDIA3
PATJ LDHA TKFC YWHAQ NEDD8 CSE1L YWHAB LAGE3 NUP43 NHERF1 TP53RK NAGK EZH2

Set: SMS
spermine synthase. This gene encodes a protein belonging to the spermidine/spermin synthase family. Pseudogenes of this gene are located on chromosomes 1, 5, 6 and X. Mutations in this gene are associated with X-linked Snyder-Robinson mental retardation syndrome. Multiple transcript variants encoding different isoforms have been found for this gene. [provided by RefSeq, May 2012] (NCBI Entrez Gene Database, 6611)
Link: http://www.ncbi.nlm.nih.gov/gene/6611
